# Ctf18 RFC-like complex (GO:0031390)

Organism: Mus musculus
Source: miEAA, GO Annotations indirect mature

microRNAs (14):
- mmu-miR-105
- mmu-miR-1896
- mmu-miR-1983
- mmu-miR-212-5p
- mmu-miR-291a-3p
- mmu-miR-294-3p
- mmu-miR-295-3p
- mmu-miR-302a-3p
- mmu-miR-302b-3p
- mmu-miR-302d-3p
- mmu-miR-3105-3p
- mmu-miR-412-3p
- mmu-miR-5101
- mmu-miR-684
